Organism: Homo sapiens
Source: miEAA, miRTarBase mature

microRNAs (2):
- hsa-miR-148b-3p
- hsa-miR-335-5p

microRNA set: MAST1
